CCAR2 (Homo sapiens): relations recorded in MSigDB transcription factor motif sets

CCAR2 has its expression controlled by AR; CUX1; ELK1; FOXO4; GABPA; GABPB2; JUN; LEF1; MAZ; MYOD1; NF1; NR3C1; ONECUT1; REPIN1; REST; SMAD1; SP1; TFAP4.